PPP2CB
Homo sapiens, Enrichr library BioPlex 2017

Set type: proteins that physically interact with the named protein or belong to its complex
Resource: http://bioplex.hms.harvard.edu/

Genes (35):
PPP2R2D, PPP2R3B, PPP2R5A, PPP2R5E, STRIP1, FOXD4, PRR14L, STRN3, PPP4R1, PPP2R1A, STRN, SGO1, STRIP2, PPFIA1, PPP2R2A, PPP2R1B, MOB4, PPME1, SIKE1, STRN4, ZNF444, SLMAP, FECH, CEP350, FGFR1OP2,
PRR14, CTTNBP2, PPP2R5D, CTTNBP2NL, CCDC6, PPP2R3C, PPP2R5C, ANKLE2, CEP43, TBCCD1
